microRNA set: positive regulation of trophectodermal cell proliferation (GO:1904075)
Species: Homo sapiens
Database: miEAA, GO Annotations indirect mature

microRNAs (94):
- hsa-miR-26a-5p
- hsa-let-7i-5p
- hsa-miR-18b-5p
- hsa-miR-149-3p
- hsa-miR-4662a-3p
- hsa-miR-4478
- hsa-miR-130b-5p
- hsa-miR-1305
- hsa-miR-214-5p
- hsa-miR-3689b-3p
- hsa-miR-190b-5p
- hsa-miR-10a-3p
- hsa-miR-30c-1-3p
- hsa-miR-98-5p
- hsa-miR-4711-3p
- hsa-miR-6867-5p
- hsa-miR-211-3p
- hsa-miR-576-5p
- hsa-miR-6134
- hsa-miR-539-5p
- hsa-miR-505-3p
- hsa-miR-26b-5p
- hsa-miR-6086
- hsa-miR-1277-5p
- hsa-miR-483-3p
- hsa-miR-3689d
- hsa-miR-4728-5p
- hsa-miR-6883-5p
- hsa-miR-128-3p
- hsa-miR-6851-5p
- hsa-miR-567
- hsa-miR-421
- hsa-miR-28-5p
- hsa-miR-6513-5p
- hsa-miR-6880-5p
- hsa-miR-3065-5p
- hsa-miR-4753-3p
- hsa-miR-130b-3p
- hsa-miR-6771-3p
- hsa-miR-6514-3p
- hsa-miR-199a-3p
- hsa-miR-3122
- hsa-miR-299-3p
- hsa-miR-7847-3p
- hsa-miR-1273h-5p
- hsa-miR-6884-5p
- hsa-miR-7159-5p
- hsa-miR-455-3p
- hsa-miR-3689c
- hsa-miR-574-5p
- hsa-miR-665
- hsa-miR-450a-1-3p
- hsa-miR-7106-5p
- hsa-miR-6785-5p
- hsa-miR-7977
- hsa-miR-190a-3p
- hsa-miR-133a-3p
- hsa-miR-7156-5p
- hsa-miR-6840-3p
- hsa-miR-302a-5p
- hsa-miR-4273
- hsa-miR-6780a-5p
- hsa-miR-6739-3p
- hsa-miR-3689a-3p
- hsa-miR-24-3p
- hsa-miR-6499-3p
- hsa-miR-3929
- hsa-miR-6788-5p
- hsa-miR-27a-3p
- hsa-miR-485-5p
- hsa-miR-6516-5p
- hsa-miR-30b-3p
- hsa-miR-3913-5p
- hsa-miR-6779-5p
- hsa-miR-1-3p
- hsa-miR-377-5p
- hsa-miR-129-5p
- hsa-miR-29a-3p
- hsa-let-7e-5p
- hsa-miR-190a-5p
- hsa-miR-6799-5p
- hsa-miR-4649-3p
- hsa-miR-5011-5p
- hsa-miR-4284
- hsa-miR-603
- hsa-miR-223-5p
- hsa-miR-297
- hsa-miR-7160-5p
- hsa-miR-30c-2-3p
- hsa-miR-6811-3p
- hsa-miR-6765-5p
- hsa-miR-6847-3p
- hsa-miR-3197
- hsa-miR-887-5p
